microRNA set: AMPH
Species: Homo sapiens
Database: miEAA, miRTarBase mature

microRNAs (1):
- hsa-let-7b-5p
